Organism: Homo sapiens
Source: singleCellBase
Tissue: Retina

Markers, PMID 31653841 (1):
- PDE6A (phosphodiesterase 6A)

Markers, PMID 32023475 (1):
NRL

Markers, PMID 32023475 (1):
NRL

Markers, PMID 32085662 (9):
CNGA1, GNAT1, GNGA1, GNGT1, NR2E3, NRL, PDE6A, PPEF2, RHO

Cell type: Rods, Retina
Papers: Single-cell transcriptomic atlas of the human retina identifies cell types associated with age-related macular degeneration | Single-Cell Transcriptomic Comparison of Human Fetal Retina, hPSC-Derived Retinal Organoids, and Long-Term Retinal Cultures | Using Transcriptomic Analysis to Assess Double-Strand Break Repair Activity: Towards Precise in Vivo Genome Editing
